# HMOX2

Organism: Homo sapiens
Source: Enrichr library BioPlex 2017
Set type: proteins that physically interact with the named protein or belong to its complex
Resource: http://bioplex.hms.harvard.edu/

Genes (16):
- ABHD5 (abhydrolase domain containing 5, lysophosphatidic acid acyltransferase)
- ADPGK (ADP dependent glucokinase)
- ALG2 (ALG2 alpha-1,3/1,6-mannosyltransferase)
- ASIC1 (acid sensing ion channel subunit 1)
- C3AR1 (complement C3a receptor 1)
- CISD2 (CDGSH iron sulfur domain 2)
- GNB2 (G protein subunit beta 2)
- HTR2C (5-hydroxytryptamine receptor 2C)
- LMF2 (lipase maturation factor 2)
- POTEE (POTE ankyrin domain family member E)
- PRAF2 (PRA1 domain family member 2)
- PTRH2 (peptidyl-tRNA hydrolase 2)
- TMEM205 (transmembrane protein 205)
- TMEM214 (transmembrane protein 214)
- UGT8 (UDP glycosyltransferase 8)
- VIPR2 (vasoactive intestinal peptide receptor 2)
